Organism: Homo sapiens
Source: ChEA3 tissue library, cervix
Content: genes co-expressed with the factor in samples of this tissue

Co-expressed genes (300):
SRIP3, CTD-2410N18.5, RP11-425L10.1, AC009065.1, RPLP2P1, URGCP-MRPS24, CTB-162E12.1, AC009299.5, XTBD1P1, RHOT1P3, RP11-352E6.2, CTC-554D6.1, TUBB8P5, MSMP, PPIAP22, RP11-159J3.1, RWDD4P2, MKRN4P, CACNG3, RBMXL2, PEBP4, CTD-2616J11.11, GIP, RPS16P9, CROCCP1,
CTD-2269E23.2, RPL24P7, ABCC11, TRIM6-TRIM34, CCDC116, H3P44, RP11-831H9.11, RP5-1061H20.3, RP11-889L3.4, RP11-317N8.4, MT-ND4, DENND10P1, RP11-251G23.2, CTC-435M10.3, MTND1P15, JSRP1, ELANE, SALL4P1, LEFTY1, RPL18AP15, RP11-529A4.4, RP11-174O3.1, BPIFB4, CH507-9B2.2, RP11-550C4.4,
AC098831.4, RP1-4G17.5, NKX2-1, FAM171A2, RTP1, SPDYC, REEP6, COX6A1P2, PRELID1P1, RP1-169K13.3, BPIFA2, GALR3, AL034550.1, GOLGA8F, FAM8A6P, EEF1E1-BLOC1S5, RP11-419C19.3, AC003006.7, CYCSP6, LRFN1, HPD, RP11-655B23.1, CTD-2587H24.4, DNMT3L, SYCE3,
EEF1A1P34, TBC1D3H, RP11-1042B17.1, TMX2-CTNND1, AMHR2, PRTN3, RP11-752P2.2, NKX2-8, NOC2LP1, ASS1P4, USP2, PVRIG2P, OTOF, RPL36, NICOL1, CALY, RPL23AP57, GPX4, RP11-108O10.8, MTND2P13, CH507-9B2.4, RPS26P2, CAMK2N2, AC009517.2, DPM3,
MMP15, AC087499.5, IMPDH1P10, ITPKA, HOMER2P1, SNX19P3, RPL19P18, AC068522.4, WNT6, RP11-114H7.2, AC068137.13, LRRC26, RP11-80H5.5, RP11-777J24.1, OTX1, FOXO6, CTD-2008P7.6, P2RX6P, BARX1, PLIN4, CTD-2666L21.3, MLF2, EMC6, YBX1P2, RP11-446E24.4,
RPL36AP53, TCEA1P2, CTD-2192J16.22, ALDOAP1, RP11-474G23.1, RP11-350E12.5, NME4, MTCO2P22, CTB-102L5.4, RPL5P6, CBFA2T3, MEIOSIN, RTN2, S1PR5, CTXN1, INPP5J, EFNA2, RP11-342M3.2, TUFMP1, SP8, NDUFA3P6, CCDC51, RPLP2, SOX18, CRYBB2,
SGCA, FAUP2, NRGN, CLPP, LMAN2, CTD-2518G19.1, SYT7, ECH1, RP11-571M6.15, RP11-192C21.1, SCN4A, IGSF8, ATP6V0C, RP11-51F16.8, RP11-566K11.2, WBP2, TMEM160, NXPH4, CEBPA, C19orf81, FAM78A, ENTPD2, RTN4RL1, AC009336.19, AC005014.5,
MIF, IGHV3-42, GAMT, RPL37P1, RP11-15K19.2, CTD-2021A8.2, SMIM1, PLPPR2, RP11-815J4.7, CHCHD10, CTD-2192J16.24, MEF2B, HRCT1, TUFM, RP11-204K16.1, PPP1R14D, RP11-435P24.2, MRPL41, BFSP2, DRD4, EGLN1P1, RTN4R, RP1-179P9.3, MTND5P16, RTN4RL2,
POLRMTP1, RPL38, CXorf58, RP13-977J11.5, PTGES3L-AARSD1, VKORC1, OAF, MTCO1P18, ZNF385A, YBX1P5, HEY2, SYNGR3, NYX, IQSEC2, LGMNP1, RP11-216L13.17, GDPD3, RP11-244F12.1, AHSP, SPATC1L, DLX3, LAGE3, ALKBH7, PPM1J, RP11-701B6.1,
HOXC13, ACTG1P12, INO80B, SAP25, HOXD4, RP11-510I6.2, ADAMTSL5, SBK2, GJD3, CTD-3214H19.4, CYB5R3, NHLH1, EVI5L, GOLGA8UP, GRINA, HSPB7, CNN2P9, RP11-350O14.18, NHERF1, ORAI1, UNC5A, RP11-313M3.1, TLE2, ELOVL3, SLC7A5,
MRPL34, OR7G2, ROGDI, HHIPL2, SNCG, ATN1, GSTA3, DYNLT3P1, KREMEN2, RNASEK, RP11-419C19.1, GADD45GIP1, TLE5, CXXC1, LTBR, NRTN, SNTA1, AP000275.64, RPS11, BOD1P1, FZD2, AL031664.1, NR2F6, C6orf136, VPREB3,
CKB, GOT2P2, FOXL2, KLF18, RPS16, GOLGA8G, CMC4, CBX4, AC112497.1, RARG, SAXO1, PHB1P1, RP6-186E3.1, CTD-2207O23.10, RNF126, RP11-618P17.4, CCNO, RP5-1121H13.1, MRPS34, NKD2, DNMT3B, CSAG4, PRRX2, UBE2M, EIF4BP9

Transcription factor: CCDC169-SOHLH2 (CCDC169-SOHLH2 readthrough)
